Organism: Dictyostelium discoideum
Source: Gene Ontology annotations
Aspect: cellular component
Evidence codes: IBA biological aspect of ancestor; IEA electronic annotation

Genes annotated directly (2):
- DDB_G0282497 (hypothetical protein): part of, IEA
- cirh1a (U3 small nucleolar ribonucleoprotein): part of, IEA

Genes annotated directly: part of, IBA (7):
bms1l DDB_G0276255 DDB_G0278331 DDB_G0278751 DDB_G0292468 utp13 utp20

Further genes annotated to more specific terms (15):
- nol6 (Nrap family protein)
- wdr36 (U3 small nucleolar ribonucleoprotein)
- wdr3 (U3 small nucleolar ribonucleoprotein)
- pwp2 (WD40 repeat-containing protein)
- DDB_G0275403 (hypothetical protein)
- DDB_G0269830 (hypothetical protein)
- DDB_G0289415 (hypothetical protein)
- DDB_G0281839 (BOP1, N-terminal domain-containing protein)
- imp3 (U3 small nucleolar ribonucleoprotein protein)
- nop14 (U3 small nucleolar ribonucleoprotein)
- DDB_G0284383 (hypothetical protein)
- utp6 (U3 small nucleolar ribonucleoprotein)
- imp4 (U3 small nucleolar ribonucleoprotein protein)
- mpp10 (U3 small nucleolar ribonucleoprotein)
- utp18 (U3 small nucleolar ribonucleoprotein)

GO term: 90S preribosome
A large ribonucleoprotein complex considered to be the earliest preribosomal complex. In S. cerevisiae, it has a size of 90S and consists of the 35S pre-rRNA, early-associating ribosomal proteins most of which are part of the small ribosomal subunit, the U3 snoRNA and associated proteins.
Identifier: GO:0030686
Parent terms: is a preribosome
Child terms with annotated genes: Noc1p-Noc2p complex (1); Noc4p-Nop14p complex (2); Pwp2p-containing subcomplex of 90S preribosome (5); UTP-C complex (2); Mpp10 complex (3); PeBoW complex (2)
